positive regulation of vacuole fusion, non-autophagic
Saccharomyces cerevisiae S288C, Gene Ontology annotations

Any process that increases the frequency, rate or extent of the fusion of two vacuole membranes to form a single vacuole.

Identifier: GO:0061191
Parent terms: is a regulation of vacuole fusion, non-autophagic; is a positive regulation of vacuole organization
Regulates: positively regulates vacuole fusion, non-autophagic
Aspect: biological process
Evidence codes: IMP mutant phenotype

Genes annotated directly (1):
- BEM1 (phosphatidylinositol-3-phosphate-binding protein BEM1): involved in, IMP PMID:16854988
